Gene list: Fasciculation, Tongue
Species: Homo sapiens
Database: Enrichr library DisGeNET
Set type: genes associated with a disease
Resource: https://www.disgenet.org

Genes (14):
AIFM1, ASAH1, BCHE, EXOSC3, NOP56, OPTN, SH3TC2, SLC52A2, SLC52A3, SMN1, TBCD, TSPYL1, UBA1, VCP
